# UAGACUG

Organism: Homo sapiens
Source: miEAA, miRBase Seed family mature

microRNAs (1):
hsa-miR-151a-3p
